Structure: larval thoracic A-subperineurial glial cell
Species: Drosophila melanogaster
Database: Alliance of Genome Resources curated wild-type expression
Description: A-subperineurial glial cell located in a thoracic neuromere. It is found near the anterior border of its neuromere, around 20-30% along the medio-lateral axis (Ito et al., 1995). It develops from neuroblast NB2-2 of the thorax (Beckervordersandforth et al., 2008).
Identifier: FBbt:00001263
Synonyms: A glial cell of thorax; A-subperineurial glial cell of thorax
Parent terms: is a larval A-subperineurial glial cell; is a ventral ectoderm derivative; part of larval thoracic neuromere
Child terms with annotated genes: larval prothoracic A-subperineurial glial cell (1); larval mesothoracic A-subperineurial glial cell (1); larval metathoracic A-subperineurial glial cell (1)

Genes expressed here (1):
- hkb (huckebein): (embryonic stage 17, in situ reporter) PMID:8734499

Further genes annotated to more specific terms (1):
- gcm (glial cells missing)
